endometrial disease
Xenopus laevis, Alliance of Genome Resources disease annotations

A uterine disease that is located in the endometrium.

Identifier: DOID:1005
Synonyms: endometrial diseases
Parent terms: is a uterine disease
Child terms with annotated genes: endometrial hyperplasia (17); Endometrial Neoplasms (231)
Evidence codes: IEA electronic annotation

Associated genes (75):
- flt1.L (fms-related tyrosine kinase 1 L homeolog): marker via orthology, IEA based on FLT1 (Hsa)
- mmp2.S (matrix metallopeptidase 2 S homeolog): marker via orthology, IEA based on MMP2 (Hsa)
- jag1.S (jagged 1 S homeolog): marker via orthology, IEA based on JAG1 (Hsa)
- fgfr2.S (fibroblast growth factor receptor 2 S homeolog): implicated via orthology, IEA based on FGFR2 (Hsa)
- tp73.L (tumor protein p73 L homeolog): implicated via orthology, IEA based on TP73 (Hsa)
- ptgs2.L (prostaglandin-endoperoxide synthase 2 L homeolog): marker via orthology, IEA based on PTGS2 (Hsa)
- cd44.L (CD44 molecule (IN blood group) L homeolog): implicated via orthology, IEA based on CD44 (Hsa) | marker via orthology, IEA based on CD44 (Hsa)
- cdk4.S (cyclin-dependent kinase 4 S homeolog): marker via orthology, IEA based on CDK4 (Hsa)
- fhit.L (fragile histidine triad L homeolog): marker via orthology, IEA based on FHIT (Hsa)
- erbb3.S (erb-b2 receptor tyrosine kinase 3 S homeolog): marker via orthology, IEA based on ERBB3 (Hsa)
- timp3.S (TIMP metallopeptidase inhibitor 3 S homeolog): marker via orthology, IEA based on TIMP3 (Hsa)
- pik3cb.L (phosphatidylinositol-4,5-bisphosphate 3-kinase catalytic subunit beta L homeolog): marker via orthology, IEA based on PIK3CB (Hsa)
- ccnd1.S (cyclin D1 S homeolog): marker via orthology, IEA based on CCND1 (Hsa)
- hdac2.L (histone deacetylase 2 L homeolog): marker via orthology, IEA based on HDAC2 (Hsa)
- hdac1.S (histone deacetylase 1 S homeolog): marker via orthology, IEA based on HDAC1 (Hsa)
- erbb2.L (erb-b2 receptor tyrosine kinase 2 L homeolog): marker via orthology, IEA based on ERBB2 (Hsa) | implicated via orthology, IEA based on ERBB2 (Hsa)
- flt1.S (fms-related tyrosine kinase 1 S homeolog): marker via orthology, IEA based on FLT1 (Hsa)
- inha.L (inhibin subunit alpha L homeolog): marker via orthology, IEA based on INHA (Hsa)
- erbb3.L (erb-b2 receptor tyrosine kinase 3 L homeolog): marker via orthology, IEA based on ERBB3 (Hsa)
- egf.L (epidermal growth factor L homeolog): marker via orthology, IEA based on EGF (Hsa)
- cdkn2b.S (cyclin-dependent kinase inhibitor 2B S homeolog): implicated via orthology, IEA based on CDKN2B (Hsa)
- timp3.L (TIMP metallopeptidase inhibitor 3 L homeolog): marker via orthology, IEA based on TIMP3 (Hsa)
- calb2.S (calbindin 2 S homeolog): marker via orthology, IEA based on CALB2 (Hsa)
- pik3cb.S (phosphatidylinositol-4,5-bisphosphate 3-kinase catalytic subunit beta S homeolog): marker via orthology, IEA based on PIK3CB (Hsa)
- amhr2.S (anti-Mullerian hormone receptor type II S homeolog): marker via orthology, IEA based on AMHR2 (Hsa)
- jag1.L (jagged 1 L homeolog): marker via orthology, IEA based on JAG1 (Hsa)
- st14.S (suppression of tumorigenicity 14 S homeolog): marker via orthology, IEA based on ST14 (Hsa)
- skp2.L (S-phase kinase-associated protein 2, E3 ubiquitin protein ligase L homeolog): marker via orthology, IEA based on SKP2 (Hsa)
- cdkn1a.L (cyclin-dependent kinase inhibitor 1A L homeolog): marker via orthology, IEA based on CDKN1A (Hsa) | implicated via orthology, IEA based on CDKN1A (Hsa)
- ctnnb1.S (catenin beta 1 S homeolog): marker via orthology, IEA based on CTNNB1 (Hsa)
- stat3.L (signal transducer and activator of transcription 3 gene 1 L homeolog): marker via orthology, IEA based on STAT3 (Hsa)
- ptgs2.S (prostaglandin-endoperoxide synthase 2S homeolog): marker via orthology, IEA based on PTGS2 (Hsa)
- krasl.L (KRAS proto-oncogene, GTPase like L homeolog): implicated via orthology, IEA based on KRAS (Hsa)
- st14.L (suppression of tumorigenicity 14 L homeolog): marker via orthology, IEA based on ST14 (Hsa)
- rb1.S (retinoblastoma 1 S homeolog): marker via orthology, IEA based on RB1 (Hsa)
- ercc2.L (excision repair cross-complementation group 2 L homeolog): implicated via orthology, IEA based on ERCC2 (Hsa)
- bcl2.S (B-cell CLL/lymphoma 2 S homeolog): marker via orthology, IEA based on BCL2 (Hsa)
- dnmt1.S (DNA methyltransferase 1 S homeolog): marker via orthology, IEA based on DNMT1 (Hsa)
- calb2.L (calbindin 2 L homeolog): marker via orthology, IEA based on CALB2 (Hsa)
- cdkn2b.L (cyclin-dependent kinase inhibitor 2B L homeolog): implicated via orthology, IEA based on CDKN2B (Hsa)
- cdk2.L (cyclin-dependent kinase 2 L homeolog): marker via orthology, IEA based on CDK2 (Hsa)
- cdk2.S (cyclin-dependent kinase 2 S homeolog): marker via orthology, IEA based on CDK2 (Hsa)
- hdac1.L (histone deacetylase 1 L homeolog): marker via orthology, IEA based on HDAC1 (Hsa)
- msh2.L (mutS homolog 2 L homeolog): marker via orthology, IEA based on MSH2 (Hsa)
- bcl2.L (B-cell CLL/lymphoma 2 L homeolog): marker via orthology, IEA based on BCL2 (Hsa)
- cd44.S (CD44 molecule (IN blood group) S homeolog): marker via orthology, IEA based on CD44 (Hsa) | implicated via orthology, IEA based on CD44 (Hsa)
- ctnnb1.L (catenin beta 1 L homeolog): marker via orthology, IEA based on CTNNB1 (Hsa)
- kdr.L (kinase insert domain receptor L homeolog): marker via orthology, IEA based on KDR (Hsa)
- lnpep.S (leucyl/cystinyl aminopeptidase S homeolog): marker via orthology, IEA based on LNPEP (Hsa)
- tp73.S (tumor protein p73 S homeolog): implicated via orthology, IEA based on TP73 (Hsa)
- ctnna1.L (catenin alpha 1 L homeolog): marker via orthology, IEA based on CTNNA1 (Hsa)
- inha.S (inhibin subunit alpha S homeolog): marker via orthology, IEA based on INHA (Hsa)
- fgfr2.L (fibroblast growth factor receptor 2 L homeolog): implicated via orthology, IEA based on FGFR2 (Hsa)
- erbb4.L (erb-b2 receptor tyrosine kinase 4 L homeolog): marker via orthology, IEA based on ERBB4 (Hsa)
- sult1a1.S (sulfotransferase family 1A member 1 S homeolog): implicated via orthology, IEA based on SULT1A1 (Hsa)
- erbb4.S (erb-b2 receptor tyrosine kinase 4 S homeolog): marker via orthology, IEA based on ERBB4 (Hsa)
- pten.L (phosphatase and tensin homolog L homeolog): implicated via orthology, IEA based on PTEN (Hsa) | marker via orthology, IEA based on PTEN (Hsa)
- cdkn1a.S (cyclin-dependent kinase inhibitor 1A S homeolog): implicated via orthology, IEA based on CDKN1A (Hsa) | marker via orthology, IEA based on CDKN1A (Hsa)
- amhr2.L (anti-Mullerian hormone receptor type II L homeolog): marker via orthology, IEA based on AMHR2 (Hsa)
- erbb2.S (erb-b2 receptor tyrosine kinase 2 S homeolog): implicated via orthology, IEA based on ERBB2 (Hsa) | marker via orthology, IEA based on ERBB2 (Hsa)
- kdr.S (kinase insert domain receptor S homeolog): marker via orthology, IEA based on KDR (Hsa)
- krasl.S (KRAS proto-oncogene, GTPase like S homeolog): implicated via orthology, IEA based on KRAS (Hsa)
- dnmt1.L (DNA methyltransferase 1 L homeolog): marker via orthology, IEA based on DNMT1 (Hsa)
- phb1.L (prohibitin 1 L homeolog): marker via orthology, IEA based on PHB1 (Hsa)
- gsk3b.L (glycogen synthase kinase 3 beta L homeolog): implicated via orthology, IEA based on GSK3B (Hsa)
- ccnd1.L (cyclin D1 L homeolog): marker via orthology, IEA based on CCND1 (Hsa)
- tert.L (telomerase reverse transcriptase L homeolog): marker via orthology, IEA based on TERT (Hsa)
- lnpep.L (leucyl/cystinyl aminopeptidase L homeolog): marker via orthology, IEA based on LNPEP (Hsa)
- fhit.S (fragile histidine triad S homeolog): marker via orthology, IEA based on FHIT (Hsa)
- ctnna1.S (catenin alpha 1 S homeolog): marker via orthology, IEA based on CTNNA1 (Hsa)
- pten.S (phosphatase and tensin homolog S homeolog): marker via orthology, IEA based on PTEN (Hsa) | implicated via orthology, IEA based on PTEN (Hsa)
- phb1.S (prohibitin 1 S homeolog): marker via orthology, IEA based on PHB1 (Hsa)
- gsk3b.S (glycogen synthase kinase 3 beta S homeolog): implicated via orthology, IEA based on GSK3B (Hsa)
- hdac2.S (histone deacetylase 2 S homeolog): marker via orthology, IEA based on HDAC2 (Hsa)
- ogg1.L (8-oxoguanine DNA glycosylase L homeolog): implicated via orthology, IEA based on OGG1 (Hsa)

Further genes annotated to more specific terms (197):
tsg101.L braf.L ccnb1.L apex1.S ptges.L ncor2.L ebag9.L stk11.L timp2.S cyp1a1.L sparc.L apex1.L inhba.S mei1.L runx1.S smad7.S brca2.L akt2.L daxx.L bsg.S esr1.L tnfrsf1a.S ccne1.S runx3.S foxo3.L
smad4.L egfr.L cga.L smad10.S rnf43.L wif1.S hras.L mmp9.S wnt4.L mapk1.L mmp7.S egfr.S akt2.S cdh13.S spag9.L pdcd10.S prkca.S timp2.L angpt1.L mmp8.S tes.L il10.L cyp1a1.S cdh13.L ebag9.S
fgf7.L cdc25b.L pik3r1.S nkx2-1.L cd9.S tgfbr3.L mlh3.L msh6.L mapk1.S rassf1.L aurka.S cdh1.L runx1.L smad3.S notch1.S wif1.L smad10.L notch4.S comt.S inhba.L esr1.S sult1e1.L lta.S msh3.L aurka.L
pole.L mre11.L mmp7.L ptgs1.S ncor2.S notch1.L aurkb.L atp7b.S cyp19a1.L mcph1.L rad21.L cdh1.S stk11.S bag1.L eftud2.L cga.S ccnb1.S wnt4.S ccnb1.2.S kit.S cdc25c.S aurkb.S ptges.S jak1.S spag9.S
jun.L birc5l.S fgf7.S tymp.L pdgfra.S tgfbr3.S ptk2.S mmp9.2.S ccne1.L ghrh.L wnt2.L jun.S axin2l.S comt.L hdac3.S mmp8.L htra2.S tp53.L fgf1.L ccnb1.2.L comt.2.S tsg101.S eftud2.S pdcd10.L rnf43.S
rassf1.S arid1a.L wnt2.S atp7b.L jak1.L runx3.L kit.L chek2.L mmp9.2.L lta.L pik3r1.L bet1l.S ar.L wnt5a.S rad21.S braf.S pgm1.S angpt1.S bsg.L prkca.L bmp4.L apc.L areg.L nos3.L axin2l.L
socs2.L birc5.L erap1.L socs2.S foxo3.S kiss1.S cdc25b.S fgf1.S fgf2.L ncoa1.L birc5.S grb2.L tes.S wnt5a.L smad7.L birc5l.L sparc.S tp53.S mlh1.S wt1.L grb2.S tnfrsf1a.L ptk2.L mcph1.S jup.S
cd59.L pdgfra.L cd82.L smad2.S ncoa1.S cd82.S il10.S fgf2.S cdc25c.L jup.L pgm1.L wt1.S apc.S pdgfrb.S arid1a.S smad3.L atm.L areg.S erap1.S smad2.L smad4.S bmp4.S
